remethylation pathway of homocysteine metabolism - cobalamin dependent
Rattus norvegicus, Rat Genome Database Pathway Ontology annotations

The predominant route of homocysteine remethylation to methionine that requires the 5-methyl tetrahydrofolate 1 carbon donor and as such, engages folate metabolism.

Identifier: PW:0000399
Parent terms: part of homocysteine metabolic pathway
Evidence codes: IDA direct assay; ISO sequence orthology

Genes annotated directly (3):
- Mthfr (methylenetetrahydrofolate reductase): ISO PMID:20814827
- Mtr (5-methyltetrahydrofolate-homocysteine methyltransferase): IDA PMID:15845641; ISO PMID:20814827
- Mtrr (5-methyltetrahydrofolate-homocysteine methyltransferase reductase): ISO PMID:15979034; ISO PMID:20814827
